Organism: Homo sapiens
Source: miEAA, miRTarBase mature

microRNAs (4):
hsa-miR-130b-3p hsa-miR-19b-3p hsa-miR-32-5p hsa-miR-93-5p

microRNA set: SYBU
